Organism: Rattus norvegicus
Source: Gene Ontology annotations
Aspect: molecular function
Evidence codes: IPI physical interaction

Genes annotated directly (1):
- Adrb2 (adrenoceptor beta 2): enables, IPI with Bdkrb2 PMID:20150590

GO term: B2 bradykinin receptor binding
Binding to a B2 bradykinin receptor.
Identifier: GO:0031713
Parent terms: is a bradykinin receptor binding
